# Lipophagy

Organism: Homo sapiens
Source: miEAA, miRPathDB Reactome mature

microRNAs (4):
hsa-miR-3064-3p hsa-miR-4715-3p hsa-miR-4729 hsa-miR-5696
